# nonphotosensitive trichothiodystrophy 8

Organism: Rattus norvegicus
Source: Alliance of Genome Resources disease annotations
Evidence codes: IEA electronic annotation

A nonphotosensitive trichothiodystrophy that is characterized by brittle hair and nails and scaly skin, accompanied by failure to thrive, microcephaly, and neuromotor developmental delay that has material basis in compound heterozygous mutation in the AARS1 gene on chromosome 16q22.

Associated genes (1):
- Aars1 (alanyl-tRNA synthetase 1): implicated via orthology, IEA based on AARS1 (Hsa)

Identifier: DOID:0061023
Synonyms: TTD8
Parent terms: is a autosomal recessive disease; is a nonphotosensitive trichothiodystrophy
